# Imatinib and Chronic Myeloid Leukemia

Organism: Homo sapiens
Source: miEAA, miRPathDB WikiPathways mature

microRNAs (33):
hsa-miR-146b-5p, hsa-miR-148a-5p, hsa-miR-155-5p, hsa-miR-16-2-3p, hsa-miR-195-3p, hsa-miR-196b-5p, hsa-miR-200b-3p, hsa-miR-200c-3p, hsa-miR-21-5p, hsa-miR-212-3p, hsa-miR-218-5p, hsa-miR-221-3p, hsa-miR-222-3p, hsa-miR-223-3p, hsa-miR-29a-3p, hsa-miR-29b-3p, hsa-miR-323a-3p, hsa-miR-33b-3p, hsa-miR-33b-5p, hsa-miR-34a-5p, hsa-miR-34c-5p, hsa-miR-3616-3p, hsa-miR-371a-3p, hsa-miR-429, hsa-miR-449a,
hsa-miR-451a, hsa-miR-487a-3p, hsa-miR-515-3p, hsa-miR-519e-3p, hsa-miR-5581-3p, hsa-miR-5701, hsa-miR-6882-5p, hsa-miR-744-5p
